decreased visual acuity
Mus musculus, Mouse Genome Informatics, Mammalian Phenotype annotations of single-gene genotypes

loss of visual acuity or ability to distinguish small details

Identifier: MP:0006149
Parent terms: is a abnormal visual acuity

Genes whose perturbation gives this phenotype (13):
- Cfh (complement component factor h): Cfh<tm1Mbo>/Cfh<tm1Mbo> PMID:17921253
- Chrnb2 (cholinergic receptor nicotinic beta 2 subunit): Chrnb2<tm1Jpc>/Chrnb2<tm1Jpc> PMID:11344259
- Cnga3 (cyclic nucleotide gated channel alpha 3): Cnga3<cpfl5>/Cnga3<cpfl5> PMID:22509403
- Elovl2 (ELOVL fatty acid elongase 2): Elovl2<em1Haml>/Elovl2<em1Haml> PMID:31943697
- Foxg1 (forkhead box G1): Foxg1<tm1(cre)Skm>/Foxg1<+> PMID:27001178
- Idh3a (isocitrate dehydrogenase 3 (NAD+) alpha): Idh3a<mpc201H>/Idh3a<mpc201H> PMID:27534441; Idh3a<mpc201H>/Idh3a<mpc201H> PMID:30478029
- Map1b (microtubule-associated protein 1B): Map1b<tm1Rak>/Map1b<+> PMID:8577753
- mpc162H: mpc162H/mpc162H PMID:27534441
- Ncam1 (neural cell adhesion molecule 1): Ncam1<tm1Cgn>/Ncam1<tm1Cgn> PMID:27103522
- Otx2 (orthodenticle homeobox 2): Otx2<tm12.1Asim>/Otx2<tm12.1Asim> PMID:24234651; Otx2<tm11Asim>/Otx2<+> PMID:24234651
- Pde6b (phosphodiesterase 6B, cGMP, rod receptor, beta polypeptide): Pde6b<atrd1>/Pde6b<rd1> PMID:16123450; Pde6b<atrd1>/Pde6b<atrd1> PMID:16123450; Pde6b<atrd2>/Pde6b<atrd2> PMID:16123450; 3 more
- Prph2 (peripherin 2): Prph2<em1Sal>/Prph2<+> PMID:37914688; Prph2<em1Sal>/Prph2<em1Sal> PMID:37914688
- Slc38a8 (solute carrier family 38, member 8): Slc38a8<em1Lmon>/Slc38a8<em1Lmon> PMID:37862028; Slc38a8<em1Lmon>/Slc38a8<+> PMID:37862028
